Organism: Saccharomyces cerevisiae S288C
Source: Gene Ontology annotations
Aspect: biological process
Evidence codes: IMP mutant phenotype

Genes annotated directly (1):
- ESS1 (peptidylprolyl isomerase ESS1): involved in, IMP PMID:10899127

GO term: positive regulation of rDNA heterochromatin formation
Any process that activates or increases the frequency, rate or extent of rDNA heterochromatin formation.
Identifier: GO:2000749
Synonyms: positive regulation of rDNA heterochromatin assembly; positive regulation of ribosomal DNA heterochromatin assembly
Parent terms: is a positive regulation of heterochromatin formation; is a regulation of rDNA heterochromatin formation
Regulates: positively regulates rDNA heterochromatin formation
